Organism: Homo sapiens
Source: GTRD 20.06
Method: at least one ChIP-seq meta-cluster of the factor in the promoter, -1000 to +100 bp from the transcription start site

Bound genes (1542):
A2M, A2MP1, ABCA10, ABCA4, ABCB5, ABI2, ABT1, AC004253.2, AC006065.3, AC006065.4, AC006148.1, AC007179.1, AC008056.1, AC008494.2, AC008948.1, AC009411.1, AC009996.1, AC010132.4, AC010401.2, AC010424.3, AC011287.2, AC011374.1, AC011632.2, AC012485.2, AC012653.2,
AC013436.1, AC015961.2, AC017015.2, AC018693.1, AC018926.3, AC018953.1, AC019197.1, AC022469.2, AC022535.1, AC024941.1, AC025253.1, AC025277.1, AC026470.2, AC034226.1, AC048344.4, AC061709.2, AC067838.1, AC067956.1, AC072062.1, AC073133.1, AC078814.1, AC079906.1, AC079921.2, AC080013.3, AC083801.2,
AC083806.3, AC090505.2, AC090772.2, AC091488.1, AC092111.1, AC092111.2, AC092546.1, AC092574.2, AC093763.1, AC093915.1, AC096721.1, AC096734.1, AC098614.1, AC098657.2, AC099518.2, AC103843.1, AC104506.1, AC107241.1, AC110751.1, AC111194.1, AC113145.1, AC113331.1, AC114939.1, AC115619.1, AC116634.1,
AC119396.1, AC120053.1, AC123912.1, AC127024.4, AC133634.1, AC136489.1, AC138932.5, AC245164.1, ACACB, ACAD10, ACADL, ACBD7, ACIN1, ACOXL, ACSL3, ACTG1P15, ACVR1C, ADAM3A, ADAM9, ADD3, ADGRF5, ADGRF5P1, ADGRL3, ADH1B, AF241728.1,
AF274854.1, AFG3L2, AGK, AGPAT5, AGPS-DT, AHCYL2, AHI1, AHSA2P, AIDA, AIG1, AJ239318.1, AKAP17A, AKAP9, AKR1C1, AL022313.4, AL023584.1, AL035071.2, AL049648.1, AL109837.2, AL109930.1, AL109935.1, AL110505.1, AL117341.1, AL121890.2, AL135787.1,
AL136964.1, AL137798.1, AL138999.1, AL139021.1, AL139317.3, AL139348.1, AL158069.1, AL162385.2, AL162726.4, AL353651.2, AL355075.2, AL356580.1, AL358790.1, AL359636.2, AL360270.1, AL365184.1, AL390962.1, AL391069.1, AL391261.2, AL442067.1, AL589863.1, AL590730.1, AL591030.1, AL591719.2, ALLC,
AMD1, AMER2, AMY2B, ANAPC5, ANGPTL1, ANGPTL6, ANK3, ANKRD13C, ANKRD20A11P, ANKRD33, ANKRD44, ANKRD46, ANKRD7, ANKUB1, ANO10, ANXA10, ANXA2, ANXA5, AOX1, AP000907.2, AP001020.2, AP001775.2, AP002008.1, AP003064.1, AP003354.2,
AP003396.3, AP006587.1, AP2B1, AP4S1, APBA3, APC, ARFGEF1, ARHGAP10, ARHGAP12, ARHGAP15, ARHGEF11, ARHGEF28, ARID4B, ARSD, ARSL, ASAH1, ASCC3, ASIC5, ASNSP4, ASPH, ASS1P3, ASS1P5, ATF7IP2, ATG2B, ATG4A,
ATM, ATP1B3, ATP6V0A4, ATP9B, B3GALNT2, B3GNT6, BBX, BCAS3, BET1, BIRC8, BLTP1, BMP2, BMX, BNIP1, BOLA1, BORCS7, BPNT1, BPTF, BRCA1, BRWD1, BSDC1, BUD31, C1orf167, C1RL-AS1, C20orf173,
C2CD5, C7orf78, C8B, C8orf34, CA5A, CABYR, CACNB2, CALCOCO2, CALHM4, CAMKMT, CAPN7, CAPS2, CAPZA1, CASC8, CATSPER2P2, CBFA2T2, CBLN2, CCBE1, CCDC102B, CCDC138, CCDC158, CCDC172, CCDC178, CCDC66, CCDC73,
CCDC82, CCDC88A, CCL28, CCNB1IP1, CCNB3, CCPG1, CCSER1, CD163L1, CD36, CD38, CD55, CDC16, CDK1, CDK17, CDKL1, CDKN2B, CENPF, CEP41, CEP76, CEP97, CFAP221, CFAP44, CFAP61, CFH, CFLAR,
CFTR, CHMP7, CHN1, CHRM3, CHRM5, CLDN16, CLEC2B, CLEC2D, CLHC1, CLINT1, CLK1, CLNK, CLUH, CLUL1, CLVS1, CMYA5, CNKSR2, CNN3, CNOT1, CNTN1, CNTNAP3, CNTNAP3B, COBLL1, COG3, COL11A2P1,
COL21A1, COL6A3, COPS2, COPS3, COQ3, CORIN, COX7CP4, COXFA4P3, CPAMD8P1, CPB1, CPD, CPNE4, CPNE8, CPS1-IT1, CPSF3, CRAT37, CRB1, CRHBP, CRLS1, CROT, CS, CSN1S1, CT75, CTPS1, CTSD,
CTTNBP2, CXXC1, CYB5R2, CYLD, CYP1B1-AS1, CYP2C8, DAB1-AS1, DAG1, DAZAP1, DCLRE1C, DCUN1D2, DCUN1D4, DDTP1, DDX18, DDX46, DDX5, DDX55, DDX60L, DEFB134, DENND2B, DEPDC1, DHRS9, DICER1, DIMT1, DIP2B,
DIRAS2, DIS3L, DMAC2L, DMXL2, DNAH3, DNAJB13, DNAJB14, DNAJC2, DOCK7, DOP1B, DPRXP4, DPY19L1, DPYD-AS1, DPYS, DRC8, DUS4L, DYNC2I1, DYNC2LI1, DYNLT3, DYNLT5, E2F3-IT1, E2F5, EBF1, ECD, ECT2,
EEF1DP8, EFCAB13, EFCAB8, EGLN3, EHBP1, EHMT1, EIF3J, EIF3LP2, EIF4A1P6, ELK4, ELL2, ELP4-AS1, EMBP1, EML6, EMSY, ENPP3, ENSG00000004866, ENSG00000115934, ENSG00000133961, ENSG00000146147, ENSG00000149443, ENSG00000170919, ENSG00000173810, ENSG00000174028, ENSG00000175170,
ENSG00000177173, ENSG00000177822, ENSG00000182621, ENSG00000182722, ENSG00000183688, ENSG00000183911, ENSG00000188280, ENSG00000199420, ENSG00000201395, ENSG00000201423, ENSG00000201458, ENSG00000213149, ENSG00000213608, ENSG00000214244, ENSG00000214286, ENSG00000214900, ENSG00000215154, ENSG00000215418, ENSG00000215464, ENSG00000215492, ENSG00000216285, ENSG00000217268, ENSG00000217404, ENSG00000217557, ENSG00000217566,
ENSG00000218347, ENSG00000218574, ENSG00000218976, ENSG00000219565, ENSG00000219582, ENSG00000219807, ENSG00000220600, ENSG00000223608, ENSG00000223745, ENSG00000223828, ENSG00000224172, ENSG00000224400, ENSG00000224656, ENSG00000224854, ENSG00000224906, ENSG00000224944, ENSG00000224978, ENSG00000225080, ENSG00000225392, ENSG00000225418, ENSG00000225536, ENSG00000225558, ENSG00000225947, ENSG00000225964, ENSG00000226273,
ENSG00000226314, ENSG00000226396, ENSG00000226486, ENSG00000226536, ENSG00000226745, ENSG00000226860, ENSG00000226949, ENSG00000227028, ENSG00000227358, ENSG00000227513, ENSG00000227671, ENSG00000227725, ENSG00000227773, ENSG00000228215, ENSG00000228262, ENSG00000228806, ENSG00000228827, ENSG00000229120, ENSG00000229249, ENSG00000229332, ENSG00000229421, ENSG00000229550, ENSG00000229682, ENSG00000230240, ENSG00000230313,
ENSG00000230502, ENSG00000230668, ENSG00000230964, ENSG00000231280, ENSG00000231397, ENSG00000231525, ENSG00000232044, ENSG00000232046, ENSG00000232320, ENSG00000232465, ENSG00000232624, ENSG00000232687, ENSG00000232908, ENSG00000233033, ENSG00000233098, ENSG00000233833, ENSG00000233846, ENSG00000234036, ENSG00000234367, ENSG00000234535, ENSG00000234680, ENSG00000235042, ENSG00000235218, ENSG00000235486, ENSG00000235629,
ENSG00000235967, ENSG00000236217, ENSG00000236274, ENSG00000236603, ENSG00000237074, ENSG00000237268, ENSG00000237398, ENSG00000237451, ENSG00000237623, ENSG00000237653, ENSG00000237704, ENSG00000237746, ENSG00000238225, ENSG00000238755, ENSG00000239112, ENSG00000239453, ENSG00000239926, ENSG00000240052, ENSG00000240429, ENSG00000240513, ENSG00000240622, ENSG00000241305, ENSG00000241621, ENSG00000241984, ENSG00000242178,
ENSG00000242814, ENSG00000242970, ENSG00000244088, ENSG00000244657, ENSG00000244730, ENSG00000245694, ENSG00000245958, ENSG00000248349, ENSG00000248578, ENSG00000248585, ENSG00000248639, ENSG00000248740, ENSG00000248881, ENSG00000248977, ENSG00000249245, ENSG00000249307, ENSG00000249582, ENSG00000250130, ENSG00000250189, ENSG00000250250, ENSG00000250272, ENSG00000250315, ENSG00000250403, ENSG00000250910, ENSG00000251066,
ENSG00000251253, ENSG00000251326, ENSG00000251401, ENSG00000251518, ENSG00000251822, ENSG00000251844, ENSG00000251940, ENSG00000252537, ENSG00000253041, ENSG00000253541, ENSG00000253667, ENSG00000253952, ENSG00000254051, ENSG00000254112, ENSG00000254498, ENSG00000254547, ENSG00000254555, ENSG00000254621, ENSG00000254728, ENSG00000254916, ENSG00000255138, ENSG00000255169, ENSG00000255194, ENSG00000255551, ENSG00000255883,
ENSG00000255951, ENSG00000256171, ENSG00000256347, ENSG00000256667, ENSG00000256672, ENSG00000256745, ENSG00000257558, ENSG00000257687, ENSG00000257823, ENSG00000257884, ENSG00000257894, ENSG00000258440, ENSG00000258628, ENSG00000258788, ENSG00000258826, ENSG00000258828, ENSG00000258864, ENSG00000259318, ENSG00000259637, ENSG00000259905, ENSG00000261190, ENSG00000261457, ENSG00000261475, ENSG00000261553, ENSG00000261618,
ENSG00000261711, ENSG00000261868, ENSG00000261965, ENSG00000262140, ENSG00000264458, ENSG00000264538, ENSG00000264644, ENSG00000265352, ENSG00000265743, ENSG00000266304, ENSG00000267097, ENSG00000267384, ENSG00000267648, ENSG00000267756, ENSG00000268758, ENSG00000268889, ENSG00000270209, ENSG00000270316, ENSG00000270367, ENSG00000270385, ENSG00000270433, ENSG00000270503, ENSG00000270620, ENSG00000270813, ENSG00000271264,
ENSG00000271272, ENSG00000271283, ENSG00000271332, ENSG00000271494, ENSG00000271609, ENSG00000271701, ENSG00000271707, ENSG00000272601, ENSG00000274121, ENSG00000275359, ENSG00000275968, ENSG00000276586, ENSG00000276632, ENSG00000276689, ENSG00000277288, ENSG00000277304, ENSG00000277583, ENSG00000277828, ENSG00000278237, ENSG00000278482, ENSG00000278859, ENSG00000279017, ENSG00000279103, ENSG00000279139, ENSG00000279221,
ENSG00000279370, ENSG00000279432, ENSG00000279471, ENSG00000279474, ENSG00000279513, ENSG00000279534, ENSG00000279628, ENSG00000279631, ENSG00000279737, ENSG00000279857, ENSG00000279862, ENSG00000280049, ENSG00000280147, ENSG00000280185, ENSG00000280415, ENSG00000281282, ENSG00000281593, ENSG00000281772, ENSG00000282501, ENSG00000282728, ENSG00000283156, ENSG00000283246, ENSG00000283445, ENSG00000283512, ENTPD4,
EPB41, EPB41L5, ERI1, ERICH6, ESF1, ESR2, ETFB, EXOSC9, EXT2, EYA4, EZH1, FABP2, FAM184A, FAM21EP, FAM227B, FAM229A, FAM240B, FARP2, FBXO9, FCHSD2, FEZ2, FLG-AS1, FMN1, FMN2P1, FOCAD,
FOXB1, FOXD3-AS1, FOXJ3, FOXK2, FOXP2, FOXR1, FRMD3, FRYL, FSBP, FTH1P2, FTO, FYTTD1, G6PC2, GABRA6, GABRB3, GAL3ST1, GALK2, GALNT16, GAPT, GATA4, GFPT1, GIT2, GLRA2, GLRX2, GLRX3,
GLS, GLT8D2, GLYAT, GNS, GOT2P3, GPC2, GPHN, GPR158, GPRIN3, GRAMD1B, GRK4, GSTM2, GSTP1, GTF3C1, GUCY2D, GYS2, HACE1, HBD, HBG2, HDAC9, HDDC2, HECTD4, HERC3, HERPUD1, HEXB,
HHLA2, HLA-DOA, HLA-E, HMGB1P13, HMGB1P43, HMGB1P46, HNRNPLL, HNRNPMP2, HOOK1, HPN, HPS1, HSD17B12, HSPA8P8, HSPBAP1, HTR3A, HUS1, IARS1, ICOS, ID4, IFI44L, IFITM3, IFT80, IGF2, IGF2BP2, IGF2R,
IGHV1OR21-1, IGHV3-48, IGHV3-50, IGHV3-62, IGHV3-76, IGKV2-18, IKBKB-DT, IL15, IL18, IL4R, IL6ST, ILDR1, IMPA1, INO80, INPP5D, INTS3, INTS8, IP6K2, IQCF1, IREB2, ITGA3, ITGAV, ITGB3BP, ITGB7, ITIH5,
ITM2B, ITPRID2, JAK1, JAM2, JPT2, KCNAB1, KCNAB1-AS1, KCNK1, KCNMA1, KCTD2, KCTD3, KCTD4, KDM5A, KIDINS220, KIF27, KLF12, KLK14, KLKB1, KMT2E, KMT5AP3, KNL1, KNTC1, KPNA3, KRT18P2, KRT18P44,
KRT19P1, KRT8P11, KRT8P6, KRTAP22-2, KRTAP4-1, KRTAP4-5, KSR1, LAMA4, LAMB4, LAMTOR5-AS1, LANCL2, LBR, LDHB, LDLR, LEF1, LIFR, LIFR-AS1, LINC00343, LINC00559, LINC00682, LINC00929, LINC01028, LINC01102, LINC01103, LINC01229,
LINC01381, LINC01592, LINC01602, LINC01640, LINC01680, LINC01739, LINC01781, LINC01844, LINC01888, LINC01905, LINC02018, LINC02114, LINC02330, LINC02429, LINC02527, LINC02571, LINC02613, LINC02615, LINC02715, LINC02721, LINC02766, LINC02790, LINC03236, LIPN, LMO3,
LOC100130881, LOC100288510, LOC100288637, LOC100289470, LOC100418959, LOC100419092, LOC100419458, LOC100420057, LOC100420226, LOC100420298, LOC100420336, LOC100420765, LOC100421751, LOC100422497, LOC101928952, LOC102467226, LOC102546299, LOC105370169, LOC105370349, LOC105370645, LOC105370769, LOC105375483, LOC107985101, LOC107985380, LOC107986277,
LOC107986453, LOC112268410, LOC112268475, LOC124900182, LOC124900298, LOC124900356, LOC124900366, LOC124900367, LOC124900409, LOC124900453, LOC124900885, LOC124901075, LOC124904403, LOC124904975, LOC124906340, LOC392180, LOC440180, LOC729532, LPCAT2, LPGAT1P1, LPIN2, LRCH3, LRIG3, LRP5, LRRC37A3,
LRRC51, LRRC52-AS1, LRRIQ1, LSM14A, LYPD1, LYST, LYZ, MACF1, MAGEC3, MALT1, MAP4K3, MARK2P4, MARK2P5, MARK3, MBD1, MBIP, MCEE, MED6, MEGF10, MEIS2, Metazoa_SRP, MIA2, MICU2, MIR1537, MIR1915HG,
MIR2113, MIR3650, MIR3672, MIR3691, MIR3929, MIR4300HG, MIR4422HG, MIR4450, MIR4471, MIR4477A, MIR4529, MIR455, MIR4685, MIR4795, MIR548AR, MIR548H3, MIR5689HG, MIR6806, MIR7154, MIR7156, MIR99A, MIRLET7C, MIS18A-AS1, MKRN2OS, MMP2,
MOK, MON1B, MON2, MRGPRX9P, MROH9, MRPL40P1, MRPL48, MRPL54, MRPS30, MRPS35, MSL3P1, MSR1, MT-ND4, MT-ND4L, MT-TP, MT-TR, MTATP6P18, MTCO3P15, MTCO3P8, MTCYBP36, MTERF3, MTFR1L, MTMR12, MTND1P35, MTPAP,
MTPN, MTRR, MYBPC3, MYCBPAP, MYO1E, N4BP1, N4BP2L2, NAA15, NAB1, NAV2-AS3, NCAPD3, NCEH1, NCOR1, NDUFB7, NDUFB8P1, NEGR1, NETO1, NF1, NFAT5, NFATC1, NFATC3, NFE2L2, NFIB, NFKBIZ, NFXL1,
NIPA1, NKTR, NKX3-2, NOL6, NOTCH2, NPHP3, NPHP3-ACAD11, NRAD1, NRG1-IT3, NRXN3, NT5C2, NT5DC1, NUB1, NUBPL, NUCB2, NVL, NXPH1, ODF1, OMA1, OOSP2, OPA1, OR10AB1P, OR10D5P, OR14L1, OR2AD1P,
OR2AJ1, OR2B2, OR2B8, OR2T32P, OR4A2P, OR4C10P, OR4G3P, OR4L1, OR52U1P, OR5AK3P, OR5BN1P, OR5H3P, OR5H5P, OR6C72P, OR7D2, OR8I1P, OR8J2, OR9G3P, OSGEP, P3H2, PABPC3, PAIP1, PAPOLA, PARD3B, PARP14,
PARP16, PATJ, PCBP1-AS1, PCDH9-AS1, PCDHA2, PCDHB1, PCDHB12, PCDHGA11, PCGF1, PCNX1, PCYOX1, PDE11A, PDE4D, PDE4DIPP6, PDE5A, PDGFRA, PDK4, PDLIM5, PDS5A, PDZRN3, PEX5, PFN1P2, PGBD3P4, PHF8, PIAS2,
PIBF1, PICSAR, PIEZO2, PIGC, PIGF, PIK3CB, PIPSL, PIWIL2, PKIA, PLA2G12A, PLA2G4C-AS1, PLAGL1, PLCL1, PLEKHM1, PLOD2, PLS3, PNP, POP4, PPA1, PPFIA1, PPIAP17, PPP1R12B, PPP1R2, PPP2CB, PPP2R5C,
PRIMPOL, PRKN, PRPF39, PRPSAP2, PRR27, PRR5L, PRRG1, PRSS12, PSMC1P10, PSMC3P1, PSME4, PTPN13, PTPN5, PTPRK, PTPRT, PXK, QRICH1, R3HDM1, RAB11FIP2, RAB31, RAB39B, RAB3GAP2, RAB6C, RAD51B, RAI1,
RALGAPA1, RANBP17, RAPGEF1, RASAL1, RASGRF2, RBBP8P2, RBKS, RBM44, RBMS3, REPIN1, RFKP2, RFPL4AP4, RFPL4AP5, RFTN1, RFWD3, RFX2, RGS1, RGS12, RGS21, RGS9, RHOBTB3, RIDAP2, RILPL1, RIOK2, RIOK3,
RN7SKP160, RN7SKP188, RN7SKP58, RN7SL131P, RN7SL296P, RN7SL332P, RN7SL384P, RN7SL44P, RN7SL479P, RN7SL520P, RN7SL538P, RN7SL542P, RN7SL580P, RN7SL581P, RN7SL804P, RN7SL825P, RN7SL93P, RN7SL98P, RNA5SP153, RNA5SP166, RNA5SP297, RNA5SP30, RNA5SP342, RNA5SP360, RNA5SP361,
RNA5SP396, RNA5SP465, RNA5SP491, RNF128, RNF13, RNF135, RNF19A, RNF212B, RNF213, RNF32, RNF32-DT, RNGTTP1, RNU1-45P, RNU1-83P, RNU11-5P, RNU2-45P, RNU4-12P, RNU4-26P, RNU4-50P, RNU4-54P, RNU5E-3P, RNU5F-7P, RNU6-1036P, RNU6-1111P, RNU6-1135P,
RNU6-1136P, RNU6-1180P, RNU6-1271P, RNU6-1284P, RNU6-136P, RNU6-150P, RNU6-275P, RNU6-308P, RNU6-30P, RNU6-386P, RNU6-439P, RNU6-468P, RNU6-500P, RNU6-534P, RNU6-544P, RNU6-57P, RNU6-583P, RNU6-587P, RNU6-590P, RNU6-602P, RNU6-607P, RNU6-635P, RNU6-674P, RNU6-677P, RNU6-680P,
RNU6-790P, RNU6-812P, RNU6-901P, RNU6-911P, RNU6-925P, RNU6-945P, RNU6-968P, RNU6-982P, RNU6-984P, RNU6-987P, RNU6ATAC26P, RNU6ATAC41P, RNU7-130P, RNU7-151P, RNY3P13, ROCK1P1, ROCK2, RPEP1, RPEP5, RPGRIP1L, RPL12P34, RPL13AP22, RPL17P23, RPL17P24, RPL19P5,
RPL19P7, RPL21P32, RPL21P46, RPL21P53, RPL21P59, RPL21P74, RPL23P7, RPL24P5, RPL26P12, RPL30, RPL31P12, RPL34P7, RPL35AP29, RPL35AP4, RPL37A, RPL37P15, RPL37P19, RPL6P11, RPLP0P7, RPS10P11, RPS15AP20, RPS17P6, RPS27AP11, RPS27AP20, RPS27AP8,
RPS2P11, RPS2P14, RPS2P3, RPS3AP6, RPS6KA5, RPSAP61, RRM2B, RRM2P2, RSAD1, RTCA, RTN4, RUBCNL, RUFY2, RUFY3, RYR3, SACS-AS1, SAMHD1, SANBR, SBF2, SCAF11, SCN2A, SCN7A, SCN8A, SCOC, SCTR-AS1,
SCUBE2, SDCCAG8, SDHAP2, SDHC, SEC23A, SEC63, SEMA6B, SERPINB11, SETDB2, SF3B3, SFT2D1, SFTA1P, SGK1, SH3YL1, SHPRH, SIPA1L1, SIRLNT, SLC12A2, SLC14A1, SLC18B1, SLC22A9, SLC25A16, SLC25A36, SLC25A5P5, SLC2A9,
SLC38A9, SLC44A3-AS1, SLC4A5, SLC6A16, SLC9B1P5, SLCO1B3, SLMAP, SMARCA2, SMCHD1, SMG8, SMURF2, SMYD3, SNORA12, SNORA16B, SNORA20B, SNORA74C-1, SNORD65B, SNW1, SON, SORBS2, SORT1, SPAG6, SPAG9, SPAM1, SPATA16,
SPATA4, SPECC1L, SPECC1L-ADORA2A, SPG11, SPIDR, SPIN2B, SPTAN1, SPTLC1, SRGAP1, SRPRB, SRR, SRSF5, SSU72P1, ST7L, STAG2, STAG3L5P, STAT1, STEAP2, STIL, STIM2, STRAP, SUMO2P5, SYNE1, SYNPO2, SYTL1,
TAAR1, TAAR8, TARID, TAS2R15P, TAS2R19, TAS2R42, TASOR, TASOR2, TBC1D1, TBC1D32, TCEAL1, TCEAL8P1, TEX41, TFDP2, TFEC, THADA, THG1L, THOC1, THOC2, TIAM2, TLE2, TLR7, TMEM132D, TMEM144, TMEM161B,
TMEM225B, TMEM263, TMEM40, TMEM50A, TMEM62, TMPRSS11A, TNFRSF19, TNFRSF25, TNIK, TNKS, TNNI3K, TP53BP2, TP63, TPR, TPRXL, TPTE2, TRAJ13, TRAV28, TRAV29DV5, TRAV9-1, TRDN-AS1, TRHDE, TRIM31, TRIM53CP, TRIM54,
TRIM60, TRO, TRPA1, TRPM7, TSHZ2, TSLIG3B, TSPAN8, TTC39C, TUBBP6, U8, UBAP1L, UBD, UBE2E2, UBE2G2, UBE2U, UBE4B, UBR1, UBR5, UCHL3, UGT2B10, UGT2B11, UMLILO, UMODL1, UNC5D, UQCC6,
URI1, USP14, USP2, USP3, USP34, USP39, USP45, USP6NL, USP7, UTP15, Vault, VAV3, VBP1, VIRMA, VN1R5, VN1R65P, VN1R67P, VN1R90P, VPS35, VSTM1, VWA8-AS1, WAC, WDFY2, WDR19, WDR41,
WDR7, WFDC10A, WFDC8, WTAPP1, XBP1, XPO1, XRN1, YBX3, Y_RNA, Z98200.1, ZBED11, ZBED2, ZC3H14, ZC3H7A, ZDHHC2, ZDHHC20, ZEB2, ZFAND2B, ZFAND3, ZFP30, ZMYND11, ZNF124, ZNF208, ZNF224, ZNF280D,
ZNF317, ZNF536, ZNF554, ZNF561, ZNF592, ZNF638, ZNF675, ZNF729, ZNF732, ZNF737, ZNF781, ZNF84, ZNF880, ZNF99, ZNG1A, ZNG1E, ZPLD2P

Factor: HMGA1 (high mobility group AT-hook 1)
